acylglycerol kinase activity
Gallus gallus, Gene Ontology annotations

Catalysis of the reaction: ATP + acylglycerol = ADP + acyl-sn-glycerol 3-phosphate.

Identifier: GO:0047620
Parent terms: is a kinase activity; is a phosphotransferase activity, alcohol group as acceptor
Aspect: molecular function
Evidence codes: IBA biological aspect of ancestor; IEA electronic annotation

Genes annotated directly (1):
- AGK (acylglycerol kinase): enables, IEA; IBA
